Organism: Mus musculus
Source: Enrichr library MGI Mammalian Phenotype Level 4 2024
Set type: genes associated with a phenotype
Resource: http://www.informatics.jax.org/

Genes (22):
Boll Fbxo7 Cyp19a1 Sox30 Rfx2 Cadm1 Rbm5 Chd5 Tbpl1 Tasp1 Map2 Btbd18 Ehd1 Dhh Ppp1cc Fads2 H3-3A Pafah1b1 Ggnbp2 Gtf2a1 Zfp628 Adad2

Gene list: Arrest Of Spermiogenesis MP:0008279
